tyrosine-tRNA ligase activity
Drosophila melanogaster, Gene Ontology annotations

Catalysis of the reaction: L-tyrosine + ATP + tRNA(Tyr) = L-tyrosyl-tRNA(Tyr) + AMP + diphosphate + 2 H+.

Identifier: GO:0004831
Synonyms: tyrosyl-tRNA synthetase activity
Parent terms: is a aminoacyl-tRNA ligase activity
Aspect: molecular function
Evidence codes: IBA biological aspect of ancestor; IDA direct assay; IEA electronic annotation; ISS sequence or structural similarity; TAS traceable author statement

Genes annotated directly (2):
- TyrRS (Tyrosyl-tRNA synthetase): enables, IDA PMID:19561293; TAS PMID:26761199; IEA; IBA
- TyrRS-m (Tyrosyl-tRNA synthetase, mitochondrial): enables, TAS PMID:26761199; IEA; ISS; IBA
